# bubble DNA binding (GO:0000405)

Organism: Homo sapiens
Source: miEAA, GO Annotations indirect mature

microRNAs (302):
hsa-let-7a-2-3p, hsa-let-7b-5p, hsa-let-7e-5p, hsa-let-7g-3p, hsa-let-7g-5p, hsa-miR-100-5p, hsa-miR-103a-3p, hsa-miR-106a-3p, hsa-miR-106a-5p, hsa-miR-106b-5p, hsa-miR-107, hsa-miR-1179, hsa-miR-1183, hsa-miR-1184, hsa-miR-1200, hsa-miR-122-3p, hsa-miR-1233-5p, hsa-miR-1236-3p, hsa-miR-1237-3p, hsa-miR-124-3p, hsa-miR-1247-3p, hsa-miR-1248, hsa-miR-1252-5p, hsa-miR-125b-5p, hsa-miR-128-3p,
hsa-miR-1281, hsa-miR-129-5p, hsa-miR-1295b-3p, hsa-miR-1304-3p, hsa-miR-1306-5p, hsa-miR-1307-3p, hsa-miR-141-5p, hsa-miR-142-3p, hsa-miR-144-3p, hsa-miR-148a-3p, hsa-miR-148b-3p, hsa-miR-149-5p, hsa-miR-150-5p, hsa-miR-153-3p, hsa-miR-1537-5p, hsa-miR-155-5p, hsa-miR-17-3p, hsa-miR-17-5p, hsa-miR-181b-5p, hsa-miR-181d-5p, hsa-miR-185-3p, hsa-miR-186-3p, hsa-miR-18a-3p, hsa-miR-1908-5p, hsa-miR-191-3p,
hsa-miR-1911-3p, hsa-miR-1913, hsa-miR-192-5p, hsa-miR-193a-3p, hsa-miR-193b-3p, hsa-miR-1976, hsa-miR-200a-3p, hsa-miR-203a-3p, hsa-miR-205-5p, hsa-miR-20a-5p, hsa-miR-20b-5p, hsa-miR-21-5p, hsa-miR-212-5p, hsa-miR-215-5p, hsa-miR-216a-3p, hsa-miR-216b-5p, hsa-miR-218-5p, hsa-miR-219a-1-3p, hsa-miR-22-3p, hsa-miR-221-5p, hsa-miR-224-5p, hsa-miR-25-3p, hsa-miR-26b-5p, hsa-miR-29a-3p, hsa-miR-302a-3p,
hsa-miR-302b-3p, hsa-miR-302b-5p, hsa-miR-302c-3p, hsa-miR-302d-3p, hsa-miR-302d-5p, hsa-miR-302e, hsa-miR-3065-3p, hsa-miR-30a-5p, hsa-miR-3125, hsa-miR-3135b, hsa-miR-3152-3p, hsa-miR-3173-3p, hsa-miR-3174, hsa-miR-3177-5p, hsa-miR-3184-5p, hsa-miR-3185, hsa-miR-320a-3p, hsa-miR-324-3p, hsa-miR-328-3p, hsa-miR-329-3p, hsa-miR-329-5p, hsa-miR-331-3p, hsa-miR-342-3p, hsa-miR-34a-5p, hsa-miR-3617-3p,
hsa-miR-362-3p, hsa-miR-3621, hsa-miR-3622a-5p, hsa-miR-3622b-5p, hsa-miR-3649, hsa-miR-3652, hsa-miR-3664-5p, hsa-miR-3677-5p, hsa-miR-3680-3p, hsa-miR-3681-3p, hsa-miR-372-3p, hsa-miR-373-3p, hsa-miR-374c-3p, hsa-miR-3916, hsa-miR-3928-3p, hsa-miR-423-5p, hsa-miR-4252, hsa-miR-4275, hsa-miR-4284, hsa-miR-4300, hsa-miR-4310, hsa-miR-4311, hsa-miR-4324, hsa-miR-4418, hsa-miR-4423-3p,
hsa-miR-4424, hsa-miR-4430, hsa-miR-4433b-3p, hsa-miR-4436a, hsa-miR-4446-3p, hsa-miR-4453, hsa-miR-4460, hsa-miR-4464, hsa-miR-4476, hsa-miR-4485-5p, hsa-miR-4492, hsa-miR-4498, hsa-miR-4508, hsa-miR-4509, hsa-miR-450b-5p, hsa-miR-4511, hsa-miR-452-3p, hsa-miR-4533, hsa-miR-4538, hsa-miR-455-3p, hsa-miR-4638-5p, hsa-miR-4645-5p, hsa-miR-4668-5p, hsa-miR-4673, hsa-miR-4682,
hsa-miR-4691-5p, hsa-miR-4695-5p, hsa-miR-4699-3p, hsa-miR-4707-3p, hsa-miR-4709-3p, hsa-miR-4717-3p, hsa-miR-4718, hsa-miR-4720-5p, hsa-miR-4722-3p, hsa-miR-4723-5p, hsa-miR-4727-3p, hsa-miR-4731-5p, hsa-miR-4732-3p, hsa-miR-4733-3p, hsa-miR-4742-5p, hsa-miR-4744, hsa-miR-4748, hsa-miR-4750-3p, hsa-miR-4757-5p, hsa-miR-4772-3p, hsa-miR-4778-3p, hsa-miR-4779, hsa-miR-4781-5p, hsa-miR-4793-5p, hsa-miR-4798-5p,
hsa-miR-4799-3p, hsa-miR-483-5p, hsa-miR-484, hsa-miR-492, hsa-miR-4999-5p, hsa-miR-5000-3p, hsa-miR-5001-5p, hsa-miR-5003-3p, hsa-miR-5008-5p, hsa-miR-500b-3p, hsa-miR-505-5p, hsa-miR-507, hsa-miR-5089-5p, hsa-miR-509-3-5p, hsa-miR-509-5p, hsa-miR-512-3p, hsa-miR-513c-5p, hsa-miR-514b-5p, hsa-miR-5193, hsa-miR-5196-3p, hsa-miR-5197-3p, hsa-miR-519d-3p, hsa-miR-520a-3p, hsa-miR-520b-3p, hsa-miR-520c-3p,
hsa-miR-520d-3p, hsa-miR-520e-3p, hsa-miR-520g-3p, hsa-miR-520h, hsa-miR-526b-3p, hsa-miR-544b, hsa-miR-548a-3p, hsa-miR-548ae-3p, hsa-miR-548ah-3p, hsa-miR-548aj-3p, hsa-miR-548am-3p, hsa-miR-548aq-3p, hsa-miR-548ar-3p, hsa-miR-548av-3p, hsa-miR-548az-3p, hsa-miR-548b-3p, hsa-miR-548e-3p, hsa-miR-548f-3p, hsa-miR-548j-3p, hsa-miR-548u, hsa-miR-548x-3p, hsa-miR-557, hsa-miR-5582-5p, hsa-miR-5588-5p, hsa-miR-5589-5p,
hsa-miR-5591-5p, hsa-miR-5698, hsa-miR-571, hsa-miR-583, hsa-miR-592, hsa-miR-595, hsa-miR-597-5p, hsa-miR-6072, hsa-miR-6077, hsa-miR-6090, hsa-miR-615-3p, hsa-miR-619-5p, hsa-miR-642a-3p, hsa-miR-642b-3p, hsa-miR-648, hsa-miR-6506-5p, hsa-miR-6515-3p, hsa-miR-652-3p, hsa-miR-660-3p, hsa-miR-663a, hsa-miR-670-3p, hsa-miR-6726-5p, hsa-miR-6727-3p, hsa-miR-6741-3p, hsa-miR-6744-3p,
hsa-miR-6747-3p, hsa-miR-6749-3p, hsa-miR-6753-5p, hsa-miR-6778-3p, hsa-miR-6778-5p, hsa-miR-6787-5p, hsa-miR-6790-3p, hsa-miR-6791-3p, hsa-miR-6792-3p, hsa-miR-6798-5p, hsa-miR-6801-3p, hsa-miR-6802-5p, hsa-miR-6807-5p, hsa-miR-6809-5p, hsa-miR-6810-3p, hsa-miR-6815-5p, hsa-miR-6821-3p, hsa-miR-6825-5p, hsa-miR-6827-5p, hsa-miR-6829-3p, hsa-miR-6846-3p, hsa-miR-6859-3p, hsa-miR-6859-5p, hsa-miR-6865-5p, hsa-miR-6868-3p,
hsa-miR-6870-3p, hsa-miR-6870-5p, hsa-miR-6876-5p, hsa-miR-6878-3p, hsa-miR-6881-3p, hsa-miR-6890-3p, hsa-miR-6891-3p, hsa-miR-6891-5p, hsa-miR-6894-5p, hsa-miR-7106-5p, hsa-miR-7111-5p, hsa-miR-7154-3p, hsa-miR-7157-5p, hsa-miR-7161-5p, hsa-miR-744-5p, hsa-miR-762, hsa-miR-765, hsa-miR-766-5p, hsa-miR-7847-3p, hsa-miR-7854-3p, hsa-miR-8073, hsa-miR-8084, hsa-miR-877-3p, hsa-miR-891b, hsa-miR-920,
hsa-miR-92a-3p, hsa-miR-93-5p
